Organism: Homo sapiens
Source: Probes & Drugs

Targets (6):
- ALDH1A1 (aldehyde dehydrogenase 1 family member A1): biochemical pActivity 5.0
- KMT2A (lysine methyltransferase 2A): biochemical pActivity 4.95
- MAPT (microtubule associated protein tau): biochemical pActivity 4.72
- MEN1 (menin 1): biochemical pActivity 4.95
- RORC (RAR related orphan receptor C): biochemical pActivity 4.8
- TP53 (tumor protein p53): biochemical pActivity 7.3

Compound: PD226614
